# spermatogenic failure 65

Organism: Homo sapiens
Source: Alliance of Genome Resources disease annotations
Evidence codes: IAGP association of genotype and phenotype

A spermatogenic failure characterized by male infertility due to asthenoteratozoospermia with severely reduced or absent progressive sperm motillity and multiple morphologic abnormalities of the flagella that has material basis in homozygous or compound heterozygous mutation in the DHND1 gene on chromosome 11p15.4.

Associated genes (1):
- DNHD1 (dynein heavy chain domain 1): implicated, IAGP

Identifier: DOID:0112354
Synonyms: DNHD1-RELATED CONDITION; SPGF65
Parent terms: is a autosomal recessive disease; is a spermatogenic failure
